5'-3' exonuclease activity (GO:0008409)
Caenorhabditis elegans, WormEnrichr library GO Molecular Function AutoRIF

Set type: genes linked to the term through PubMed papers that mention both

Genes (22):
ape-1, apn-1, ccf-1, cps-6, crn-1, crn-4, crn-5, dcs-1, dom-3, exo-3, F15E6.3, gld-1, gld-2, mut-7, paxt-1, rde-1, rde-2, rde-4, sdn-1, wrn-1, xrn-1, xrn-2
